Organism: Rattus norvegicus
Source: Rat Genome Database disease ontology annotations
Evidence codes: ISO sequence orthology

Genes annotated directly (1):
- Coa5 (cytochrome C oxidase assembly factor 5): ISO from ClinVar; ISO from OMIM

Disease: mitochondrial complex IV deficiency nuclear type 9
A COX deficiency, infantile mitochondrial myopathy that has material basis in homozygous mutation in the COA5 gene on chromosome 2q11.
Identifier: DOID:0080359
Synonyms: CEMCOX3; fatal infantile cardioencephalomyopathy due to cytochrome c oxidase (COX) deficiency-3; fatal infantile cardioencephalomyopathy due to cytochrome c oxidase deficiency 3; MC4DN9
Parent terms: is a COX deficiency, infantile mitochondrial myopathy; is a autosomal recessive disease
